Disease: hereditary spastic paraplegia 88
Species: Xenopus tropicalis
Database: Alliance of Genome Resources disease annotations
Description: A hereditary spastic paraplegia characterized by infantile or early childhood onset of lower limb spasticity that slowly progresses with variable severity that has material basis in heterozygous mutation in the KPNA3 gene on chromosome 13q14.2.
Identifier: DOID:0070457
Synonyms: autosomal dominant spastic paraplegia 88; SPG88
Parent terms: is a autosomal dominant disease; is a hereditary spastic paraplegia
Evidence codes: IEA electronic annotation

Associated genes (1):
- kpna3 (karyopherin alpha 3 (importin alpha 4)): implicated via orthology, IEA based on KPNA3 (Hsa)
